# metaphase chromosome alignment

Organism: Schizosaccharomyces pombe
Source: Gene Ontology annotations
Aspect: biological process
Evidence codes: IBA biological aspect of ancestor

A chromosome localization process whereby chromosomes are positioned in a specific order and orientation at the metaphase plate (spindle equator), during chromosome segregation. This alignment ensures that each daughter cell will receive the correct number of chromosomes during cell division.

Genes annotated directly (1):
- fta7 (kinetochore protein fta7): involved in, IBA

Further genes annotated to more specific terms (61):
spc34, bir1, rec12, psm3, dad2, ark1, alp7, mde4, alp14, rec11, mis13, moa1, hht2, dad5, klp5, cnp1, dam1, mal3, dis1, klp6, spc19, clp1, sgo1, nnf1, spc24,
rec7, plo1, hrk1, sos7, cnd2, dad4, cnp3, spc7, ndc80, nsk1, dhc1, klp9, hht3, dad1, csm1, rec8, duo1, nuf2, cut7, klp2, hht1, mad1, cdc2, dis2, dad3,
ppc89, cdc13, pds5, bub3, spc25, ask1, swi6, mis12, sgo2, bub1, dlc1

Identifier: GO:0051310
Parent terms: is a chromosome localization; part of nuclear chromosome segregation
Child terms with annotated genes: mitotic metaphase chromosome alignment (50); attachment of spindle microtubules to kinetochore (51); meiotic metaphase chromosome alignment (29)
